pkcs
Homo sapiens, Harmonizome dataset GeneRIF Biological Term Annotations

Set type: biological term
Association: gene-biological term associations from literature-supported statements describing functions of genes
Measurement: association by literature curation

Genes (22):
TP53 PRKDC PRKCZ CDH3 PRKCH WRN PKD1 RACK1 PRKCI BLVRA PTGS2 IRS1 CDKN1A APOB PRKCE PRKCB PRKCA SELP NFKB1 PRKCD PDCD4 NCF1C
